Organism: Homo sapiens
Source: Enrichr library PFOCR Pathways 2023
Set type: genes read from a pathway figure of a published paper
Resource: https://pfocr.wikipathways.org/

Genes (10):
CDC73, MTOR, E2F5, HIF1A, RORA, FOXA2, ZIC2, MEIS2, SHH, EGF

Set: PMC8057295 F2
Study: PMC8057295
